protein-lysine-acetyltransferase activity
Canis lupus familiaris, Gene Ontology annotations

Catalysis of the reaction: L-lysyl-[protein] + acetyl-CoA = N6-acetyl-L-lysyl-[protein] + CoA + H+.

Identifier: GO:0061733
Synonyms: peptide-lysine-acetyltransferase activity; peptide-lysine-N-acetylase activity; peptide-lysine-N-acetyltransferase activity; protein acetylase activity; protein acetyltransferase activity; protein-lysine-N-acetylase activity
Parent terms: is a protein N-acetyltransferase activity
Child terms with annotated genes: histone acetyltransferase activity (24); tubulin N-acetyltransferase activity (2)
Aspect: molecular function
Evidence codes: IBA biological aspect of ancestor; IEA electronic annotation

Genes annotated directly (3):
- ESCO1 (establishment of sister chromatid cohesion N-acetyltransferase 1): enables, IBA; IEA
- ESCO2 (establishment of sister chromatid cohesion N-acetyltransferase 2): enables, IBA; IEA
- NAA50 (N-alpha-acetyltransferase 50, NatE catalytic subunit): enables, IBA; IEA

Genes annotated directly: enables, IEA (19):
- KAT2B (lysine acetyltransferase 2B)
- EP300 (E1A binding protein p300)
- NCOA3 (nuclear receptor coactivator 3)
- KAT2A (lysine acetyltransferase 2A)
- BLOC1S1 (biogenesis of lysosomal organelles complex 1 subunit 1)
- NAT8 (N-acetyltransferase 8 (putative))
- GTF2B (general transcription factor IIB)
- KAT5 (lysine acetyltransferase 5)
- NAA60 (N-alpha-acetyltransferase 60, NatF catalytic subunit)
- KAT7 (lysine acetyltransferase 7)
- KAT6A (lysine acetyltransferase 6A)
- A0A8I3PPJ5
- KAT8 (lysine acetyltransferase 8)
- CLOCK (clock circadian regulator)
- CREBBP (CREB binding protein)
- HAT1 (histone acetyltransferase 1)
- MCM3AP (minichromosome maintenance complex component 3 associated protein)
- NCOA1 (nuclear receptor coactivator 1)
- KAT6B (lysine acetyltransferase 6B)

Further genes annotated to more specific terms (11):
- A0A8I3QNW7
- ATAT1 (alpha tubulin acetyltransferase 1)
- ATF2 (activating transcription factor 2)
- BRPF1 (bromodomain and PHD finger containing 1)
- BRPF3 (bromodomain and PHD finger containing 3)
- GTF3C4 (general transcription factor IIIC subunit 4)
- ING3 (inhibitor of growth family member 3)
- KAT14 (lysine acetyltransferase 14)
- NAA40 (N-alpha-acetyltransferase 40, NatD catalytic subunit)
- TAF1 (TATA-box binding protein associated factor 1)
- TAF10 (TATA-box binding protein associated factor 10)
